Organism: Arabidopsis thaliana
Source: Gene Ontology annotations
Aspect: molecular function
Evidence codes: IBA biological aspect of ancestor; IDA direct assay; IEA electronic annotation; IMP mutant phenotype

Genes annotated directly (8):
- AT5G01780 (2-oxoglutarate-dependent dioxygenase family protein): enables, IDA PMID:38432357
- AT1G11780 (oxidoreductase, 2OG-Fe(II) oxygenase family protein): enables, IDA PMID:38432357
- ALKBH2 (oxidoreductase, 2OG-Fe(II) oxygenase family protein): enables, IDA PMID:22532610
- DML2 (demeter-like 2): enables, IEA; IBA
- DML1 (demeter-like 1): enables, IDA PMID:36624257; IMP PMID:37334828; IEA; IBA
- DML3 (demeter-like protein 3): enables, IEA; IBA
- AT4G04957 (RRM in demeter (DUF1985)): enables, IEA
- DME (HhH-GPD base excision DNA repair family protein): enables, IEA; IBA

Further genes annotated to more specific terms (2):
- AT3G14140 (2-oxoglutarate-dependent dioxygenase family protein)
- AT3G14160 (2-oxoglutarate-dependent dioxygenase family protein)

GO term: DNA demethylase activity
Catalysis of the removal of a methyl group from one or more nucleosides within a DNA molecule.
Identifier: GO:0035514
Parent terms: is a demethylase activity; is a catalytic activity, acting on DNA
Child terms with annotated genes: broad specificity oxidative DNA demethylase activity (5); cytosine C-5 DNA demethylase activity (2); DNA N6-methyladenine demethylase activity (4)
